Organism: Saccharomyces cerevisiae S288C
Source: Gene Ontology annotations
Aspect: molecular function
Evidence codes: EXP inferred from experiment; IBA biological aspect of ancestor; IDA direct assay; IEA electronic annotation; IGI genetic interaction; IMP mutant phenotype

Genes annotated directly (3):
- DDP1 (polyphosphatase DDP1): enables, IDA PMID:21775424; IDA PMID:31175919; IEA
- PPN1: enables, IDA PMID:11447286; IMP PMID:11447286; EXP PMID:15792812; IDA PMID:31175919; 2 more
- PPN2 (putative serine/threonine-protein phosphatase): enables, IDA PMID:28302909; IGI with PPN1 PMID:28302909; IMP PMID:28302909; IDA PMID:31175919; 2 more

GO term: endopolyphosphatase activity
Catalysis of the reaction: polyphosphate + n H2O = (n+1) oligophosphate. The product contains 4 or 5 phosphate residues.
Identifier: GO:0000298
Parent terms: is a pyrophosphatase activity
